# deadenylation-dependent decapping of nuclear-transcribed mRNA

Organism: Candida tropicalis MYA-3404
Source: Gene Ontology annotations
Aspect: biological process
Evidence codes: IEA electronic annotation

Cleavage of the 5'-cap of a nuclear mRNA triggered by shortening of the poly(A) tail to below a minimum functional length.

Genes annotated directly (1):
- CTRG_04851 (5'-(N(7)-methyl 5'-triphosphoguanosine)-(mRNA) diphosphatase): acts upstream of or within, IEA

Identifier: GO:0000290
Synonyms: deadenylation-dependent decapping of nuclear mRNA; deadenylylation-dependent decapping
Parent terms: is a nuclear-transcribed mRNA catabolic process; is a mRNA methylguanosine-cap decapping; part of nuclear-transcribed mRNA catabolic process, deadenylation-dependent decay
